Organism: Homo sapiens
Source: DSigDB
Evidence: text mining of abstracts

Genes named with it (18):
- SLC25A20 (solute carrier family 25 member 20): PMID 22079867, 22231843, 21997444, 19953278, 22848433, 20219555
- AADAT (aminoadipate aminotransferase): PMID 20939790, 20684605, 21439022, 21270133, 20336058, 24189377
- IL10 (interleukin 10): PMID 21293468, 21293468, 21785943, 20639683, 20689575
- HTT (huntingtin): PMID 19394403, 20942784, 22634544, 22683764, 21636279
- SHBG (sex hormone binding globulin): PMID 19941066, 23229117, 20872665, 25030849, 25030849, 24158577
- ATP8A2 (ATPase phospholipid transporting 8A2): PMID 22576313, 21411762, 22749004, 21148626, 24312407
- IDO1 (indoleamine 2,3-dioxygenase 1): PMID 22364930, 21461581, 21744051, 25105097, 21712776, 22034910
- IL6 (interleukin 6): PMID 21198458, 22796676, 23299933, 22471748, 20106948, 20106948
- HK1 (hexokinase 1): PMID 23467467, 23467467, 23832370, 23832370, 23832370, 22108572
- TSTD1 (thiosulfate sulfurtransferase like domain containing 1): PMID 20939790, 24952951, 20977429, 22792273, 24598891, 22084585
- FRK (fyn related Src family tyrosine kinase): PMID 22084585, 21660485, 20482848, 19826765, 23300346
- KYNU (kynureninase): PMID 22234533, 24004893, 22683764, 23902960, 24012176, 21982155
- MPO (myeloperoxidase): PMID 19735360, 22796676, 22940387, 24740757, 23498342
- TNF (tumor necrosis factor): PMID 19735360, 22940387, 20035383, 20689575, 24557045, 24012176
- DLX3 (distal-less homeobox 3): PMID 22234533, 21492941, 23630570, 23902960, 21185346, 24280562
- GPR35 (G protein-coupled receptor 35): PMID 21157681, 20361937, 20958291, 24049450, 24312407, 22820167
- KMO (kynurenine 3-monooxygenase): PMID 22525315, 21693093, 23459468, 24121737, 20147364, 21492941
- AHR (aryl hydrocarbon receptor): PMID 22471748, 20106948, 22215208, 23123095, 24397465, 22814705

Compound: kynurenic acid
